Gene list: TORC1 signaling
Species: Danio rerio
Database: FishEnrichr library Phenotype GeneRIF Predicted zscore
Set type: genes predicted for the term from their co-expression with genes already linked to it

Genes (74):
- cdh2 (cadherin 2, type 1, N-cadherin (neuronal))
- yap1 (Yes1 associated transcriptional regulator)
- ncoa2 (nuclear receptor coactivator 2)
- epha4a (eph receptor A4a)
- gpc4 (glypican 4)
- rb1 (retinoblastoma 1)
- esco2 (establishment of sister chromatid cohesion N-acetyltransferase 2)
- rad21a (RAD21 cohesin complex component a)
- col18a1a (collagen type XVIII alpha 1 chain a)
- plxnb2a.1 (plexin b2a, tandem duplicate 1)
- smarcc1a (SWI/SNF related BAF chromatin remodeling complex subunit C1a)
- ddx39ab (DExD-box helicase 39Ab)
- heatr1 (HEAT repeat containing 1)
- ctcf (CCCTC-binding factor (zinc finger protein))
- nucleolin (nucleolin multifunctional protein)
- dld (deltaD)
- igf2bp1 (insulin like growth factor 2 mRNA binding protein 1)
- ephb4b (eph receptor B4b)
- lama1 (laminin subunit alpha 1)
- vangl2 (VANGL planar cell polarity protein 2)
- vclb (vinculin b)
- hcfc1a (host cell factor C1a)
- scrib (scribble planar cell polarity protein)
- gli2b (GLI family zinc finger 2b)
- col4a5 (collagen type IV alpha 5 chain)
- fzd7b (frizzled class receptor 7b)
- lfng (LFNG O-fucosylpeptide 3-beta-N-acetylglucosaminyltransferase)
- hdac1 (histone deacetylase 1)
- smo (smoothened, frizzled class receptor)
- cdc25b (cell division cycle 25B)
- dcaf7 (ddb1 and cul4 associated factor 7)
- ctnna1 (catenin alpha 1)
- smarca4a (SWI/SNF related BAF chromatin remodeling complex subunit ATPase 4a)
- ajuba (ajuba LIM protein)
- ror2 (receptor tyrosine kinase-like orphan receptor 2)
- mcc (MCC regulator of WNT signaling pathway)
- ptch2 (patched 2)
- akap12b (A-kinase anchoring protein 12b)
- chd7 (chromodomain helicase DNA binding protein 7)
- wnt5b (wingless-type MMTV integration site family, member 5b)
- ssrp1a (structure specific recognition protein 1a)
- rock2a (rho-associated, coiled-coil containing protein kinase 2a)
- aspm (assembly factor for spindle microtubules)
- myh10 (myosin, heavy chain 10, non-muscle)
- mmp15b (matrix metallopeptidase 15b)
- rac1a (Rac family small GTPase 1a)
- e2f7 (E2F transcription factor 7)
- fbn3 (fibrillin 3)
- panx1a (pannexin 1a)
- macf1a (microtubule actin crosslinking factor 1a)
- nusap1 (nucleolar and spindle associated protein 1)
- rbmx (RNA binding motif protein X-linked)
- ttk (ttk protein kinase)
- tcf3a (transcription factor 3a)
- gspt1l (G1 to S phase transition 1, like)
- elavl1a (ELAV like RNA binding protein 1a)
- frem1b (Fras1 related extracellular matrix 1b)
- alcamb (activated leukocyte cell adhesion molecule b)
- znf503 (zinc finger protein 503)
- ybx1 (Y box binding protein 1)
- akt2 (AKT serine/threonine kinase 2)
- fgfr1a (fibroblast growth factor receptor 1a)
- kdm6ba (lysine demethylase 6Ba)
- sptan1 (spectrin alpha, non-erythrocytic 1)
- fbl (fibrillarin rRNA 2'-O-methyltransferase)
- fzd7a (frizzled class receptor 7a)
- sae1 (SUMO1 activating enzyme subunit 1)
- smad4a (SMAD family member 4a)
- etv4 (ETS variant transcription factor 4)
- id1 (inhibitor of DNA binding 1, HLH protein)
- dvl2 (dishevelled segment polarity protein 2)
- pard6gb (par-6 family cell polarity regulator gamma b)
- amotl2a (angiomotin like 2a)
- lamb1a (laminin subunit beta 1a)
